ventricular septum morphogenesis
Homo sapiens, Gene Ontology annotations

The developmental process in which a ventricular septum is generated and organized. A ventricular septum is an anatomical structure that separates the lower chambers (ventricles) of the heart from one another.

Identifier: GO:0060412
Synonyms: interventricular septum morphogenesis
Parent terms: is a cardiac septum morphogenesis; part of ventricular septum development
Child terms with annotated genes: membranous septum morphogenesis (6); muscular septum morphogenesis (2)
Aspect: biological process
Evidence codes: IEA electronic annotation; IMP mutant phenotype; ISS sequence or structural similarity

Genes annotated directly (7):
- ADAMTS19 (ADAM metallopeptidase with thrombospondin type 1 motif 19): involved in, IMP PMID:32323311
- NKX2-5 (NK2 homeobox 5): involved in, IMP PMID:10587520; IMP PMID:20807224
- NOS3 (nitric oxide synthase 3): involved in, IEA
- NOTCH1 (notch receptor 1): involved in, IMP PMID:16025100; IEA
- RBPJ (recombination signal binding protein for immunoglobulin kappa J region): involved in, IEA
- TGFBR2 (transforming growth factor beta receptor 2): involved in, ISS (occurs in myocardium); IEA
- ZFPM2 (zinc finger protein, FOG family member 2): involved in, IMP PMID:20807224

Genes annotated directly: involved in, ISS; IEA (19):
- SLIT2 (slit guidance ligand 2)
- SOX11 (SRY-box transcription factor 11)
- CITED2 (Cbp/p300 interacting transactivator with ED-rich tail 2)
- SLIT3 (slit guidance ligand 3)
- SMAD4 (SMAD family member 4)
- APLNR (apelin receptor)
- ZFPM1 (zinc finger protein, FOG family member 1)
- NOG (noggin)
- TGFB2 (transforming growth factor beta 2)
- HEYL (hes related family bHLH transcription factor with YRPW motif like)
- SOX4 (SRY-box transcription factor 4)
- HES1 (hes family bHLH transcription factor 1)
- BMPR1A (bone morphogenetic protein receptor type 1A)
- ACVR1 (activin A receptor type 1)
- TGFBR1 (transforming growth factor beta receptor 1)
- SMAD7 (SMAD family member 7)
- PROX1 (prospero homeobox 1)
- BMPR2 (bone morphogenetic protein receptor type 2)
- HEY2 (hes related family bHLH transcription factor with YRPW motif 2)

Genes annotated directly: involved in, ISS (6):
- HEY1 (hes related family bHLH transcription factor with YRPW motif 1)
- MIR1-1 (microRNA 1-1)
- MIR17HG (miR-17-92a-1 cluster host gene)
- ROBO1 (roundabout guidance receptor 1)
- ROBO2 (roundabout guidance receptor 2)
- TGFBR3 (transforming growth factor beta receptor 3)

Further genes annotated to more specific terms (3):
BMP4 FGFR2 ID2
